# Dirithromycin

Organism: Homo sapiens
Source: DSigDB
Evidence: approved drug, PubChem bioassay activity

Targets (2):
- PTGER2 (prostaglandin E receptor 2)
- NLRP1 (NLR family pyrin domain containing 1)
